Set: t30-blood-rna_male_8w
Species: Rattus norvegicus (genes given as human orthologs)
Database: Harmonizome dataset MoTrPAC Rat Endurance Exercise Training
Description: rat tissue sample identified by [tissue]_[sex]_[age in weeks] (Molecular Transducers of Physical Activity Consortium)
Set type: tissue sample
Association: gene-tissue sample association by differential expression of gene across tissue samples
Measurement: gene expression by RNA-seq

High expression (687):
RNF187, AP2A2, GFI1B, PTDSS2, UBAC1, ATP5F1B, CEP89, UBE2S, SPTB, R3HDM4, ACTR1A, MKI67, CTBP1, MYL9, EPN1, UBE2R2, COX6A1, COX4I1, REXO2, FIS1, ZFPM1, YBX2, NRGN, PIP5K1B, FECH,
RNF5, SVIP, CCNI, AGO2, FAM89B, SLC16A10, PABPC4, SDC3, SIK3, GP1BB, CXCL12, HMBS, ST3GAL5, OPTN, BOLA3, BAG6, ATP6V0C, WIPI1, SPR, MXI1, TMEM14C, PTTG1IP, ANK1, GCH1, CDC34,
TSPAN33, MAST2, HK1, PHOSPHO1, CEP104, GPR4, SLC4A1, TINAGL1, FOXO4, PLEKHO1, DENND5A, MTMR3, USP4, RFFL, ELL2, CEP83, AKT2, STXBP1, UBE2O, STOM, ARHGEF12, MAP2K2, CDR2, PTTG1, TMEM184A,
DLST, HYPK, BABAM2, EMB, LPIN2, ITGA2B, OST4, MARCHF2, LMNA, ITFG1, TUBB2A, SLC48A1, CTSB, STRADB, FTH1, CENPB, RPS6KB2, NDUFB8, SNX3, E2F2, GPX4, TMEM86B, RNF123, AP3D1, HBS1L,
RPLP2, IFRD2, GNA12, ASNS, EPB41, RHD, PLA2G2A, RAB5C, DMTN, PLEKHB1, GP9, MEMO1, AMFR, CCND3, RAB3IL1, CAPN1, FN3KRP, SERF2, CLU, ISCU, SPTA1, GNAS, PABPC1, CDCA3, TUBA4A,
MED9, ACSL1, MFF, CHP1, MAZ, PPP1R13B, ATP5MG, UBXN6, TPRG1L, EVC2, BLVRB, CLEC1B, HINT1, TMCC2, AGAP1, RALBP1, NR1I3, PPBP, H2AJ, BPGM, ARL2BP, CMAS, RPL41, MFSD12, PKN2,
FXN, TRIR, TUBB4B, NXT1, SLC38A5, SFXN3, ATG4D, KMT5A, NDUFB2, BMP2K, CARHSP1, UQCRQ, RAPSN, CCNDBP1, PINK1, IRAK1, TTYH3, CALM1, HMG20B, ATP5IF1, WDTC1, TAF10, AQP1, SERINC3, SIDT2,
SLC25A37, USP15, RSAD2, APEH, ME3, MRPS12, BCAS2, IQSEC1, UBE2M, RPL35, AP2M1, ATP6V0D1, DHRS11, PTP4A2, UQCRH, P2RX1, RPS2, AHSP, GABARAPL2, NDUFA13, ALAS2, SLC25A39, VOPP1, CMPK2, TOM1L1,
GALNT10, TMEM183A, B2M, ST3GAL2, USF3, TK1, RIOK3, HRAS, VAMP3, CDC25B, YPEL3, SPECC1, MICALL2, PAQR9, UBA52, SELENBP1, SPTBN2, PDK3, F2RL2, ARPP19, PLCL2, CLEC16A, ABCB10, NUDT4, BCL2L1,
OAZ1, SLC25A16, ATP6V0E1, NEDD8, MASP1, COX8A, PTPA, ATOSB, PKLR, MAX, HAGH, SLC6A9, MYO7B, IRX1, MICAL2, SMOX, SSBP3, UBQLN4, ABTB1, ATOX1, NEDD4L, TFDP2, ELOB, CAT, DCUN1D1,
ISCA2, CUL4A, TSPAN5, MKRN1, TAX1BP1, BEST1, SGTA, ATP6V0A1, NDUFA12, ARF5, TXN2, NATD1, UBE2C, ABCB9, UPF3A, UNC45A, TGM2, NOTUM, CDKN3, CALR, MICAL3, ASAP1, THOC7, DNAJB2, MPST,
RBMS2, GPX1, SEC61G, H2BC27P, CD82, GCLM, CIBAR1, YBX3, NFE2, PARVB, CD59, AEN, SLC25A38, HEXA, FURIN, TREML1, ATP5MF, PKM, TPT1, EPS15, MKNK2, RPL38, EIF4G3, ST3GAL1, ARPC1A,
TMEM256, HDLBP, H3-3B, RPLP0, PRDX2, TUSC2, CREG1, FAU, FAM220A, KLHL42, RBM33, DCTN2, MKNK1, SSU72, ONECUT1, TMIE, ARHGEF37, TSPYL1, VWF, NDUFA11, FZR1, PEBP1, CST3, VBP1, EIF2AK2,
CTSD, CAPNS1, PTGS1, YPEL5, DDB1, MXD1, DYNLL1, ILK, PPM1A, H3-5, RAC1, SDCBP, RPL21, UROD, HIPK1, COPS3, ABCB6, TMEM127, SNRPD2, CENPW, FHDC1, TPM4, GLRX5, NADK2, SEC14L2,
VWA8, RAB6A, LECT2, PSMD9, SSR4, RAD23A, ITM2B, ADD2, HGS, TRAK2, FAM20C, PF4, SLC43A1, CNBP, DNAJB6, MAF1, MYBL2, EEF1E1, NT5C3A, FOXO3, VCF1, RPLP1, MRPL37, RPS20, PIM1,
GRAP2, ETFBKMT, HECTD4, GRINA, PSMD4, MAP1LC3A, ACSM5, SLC22A23, MYL6, TMEM140, FCGBP, TSG101, UBL4A, RAB10, RMND5A, CLIP2, PSMF1, LYL1, USE1, ATP5PB, KEL, DNAJB12, HAUS4, BCL2L13, KLHDC10,
SMTN, ARHGAP23, SH3GLB1, CDC37, SNCA, RPL12, AFP, ATP5PD, NDUFA3, PCMT1, ATG2A, MED16, SIRT2, BCAP31, TOP1, CSNK1D, LSM12, SLC25A11, GABARAP, ARFGAP3, ASB1, F5, DAPK2, GLTP, MYO5C,
ITGAX, ANXA7, GP1BA, UBE3B, RPS27A, AREL1, RPL10, TSN, ERMAP, INO80C, AAMP, GSTA4, STIMATE, OTUB2, ISCA1, RPL37A, AUP1, RMDN3, CUX1, DAPP1, ATP5ME, ANKH, HMGCLL1, FKBP8, FBXO7,
NUCB2, EHD1, COX7A2L, F13A1, TMEM134, COX6B1, SEC22B, ISG20, ARHGAP21, TCP11L1, ZFAND3, GPCPD1, WASF2, TIMM17B, PPP2R5B, DAP, NRDC, EIF4E2, EEF2K, HNRNPUL1, TMBIM6, TUBB1, REEP2, CTTN, ADRM1,
UBE2J1, PPT2, PCK2, UBL7, ALOX12, NDUFB4, XPO7, ANAPC15, TPD52L1, NARF, EPB42, HEMGN, ERICH1, G6PD, OSER1, TLE5, MRPL14, CRAT, PSMB6, TPM1, CLPTM1, NFKBIB, FAM117A, CHST12, SEC13,
HYI, PAFAH1B1, PET100, PIGQ, BTNL10P, PNPLA8, BGLAP, FADS1, ABCB4, SLC25A51, SDF4, CLPB, SUPT5H, DLGAP4, GSTM3, SLC11A2, LY6G6F, TMOD1, LARGE1, CYB5R1, RPL4, CD226, DDI2, MYLK, MEA1,
GET3, RAB11A, TENT5C, TANGO2, GSN, RPL18A, C11orf68, ICAM4, DNAJC8, WDR45, CNPPD1, MAP1LC3B, PPP1R15A, ATP5PO, LAMP1, RPL24, ITGA6, DCAF12, GLOD5, ENPP1, RPS9, RPAP1, PSENEN, HERPUD2, ABHD4,
CFAP36, PSME4, BRD4, TMEM128, CENPN, SLC7A5, DNAJA4, EEF2, GATA1, NAPA, MPIG6B, TALDO1, ANP32E, ZNF106, R3HDM1, RB1CC1, RPS4X, PLA1A, GLUL, RAB8B, WNK1, EIF1, UBE2V1, RAB43, GYPC,
EDF1, MTHFD2, WDR26, UHMK1, RPSA, ALDH2, ZC3HAV1, RASL10A, TSC22D1, SLC1A5, TMEM63B, PHB1, WBP2, RNF126, TMEM144, RACK1, NDUFB9, SLC26A8, KLHL25, ABCA4, TMF1, SMIM1, COX5A, DENND1A, DDX23,
BCKDK, SCAND1, CETN2, BIRC5, MMRN1, RBM42, SLC25A20, HADHA, NMNAT3, FNTB, ZER1, AP3S1, KIFAP3, MIMS2, UBXN11, SCLY, ASF1B, RTF2, RPL26, MAP3K6, PI4KB, PCBP2, HPSE, BLOC1S1, CDKL1,
VDAC3, CFAP57, COX7B, PAIP2, PSMD8, TDRD7, SEC62, ATG3, MUC20, TMEM131, PKIG, TUBA1B, RPS8, UBE2L3, RPL13, TINF2, PHLPP2, DSTN, RNASEK, CGRRF1, LPCAT3, P2RY12, DNAJC3, PDAP1, PIN4,
COPZ1, ACOX2, GNG11, DDX19B, ZFAND5, RANBP10, MARCHF8, USP46, SUDS3, OTUD5, TAB2, TCF19, BBS7, SORD, EEF1D, ARID1B, REC114, LIG4, ADCK5, MORF4L1, SEMA3C, EXOSC5, MGRN1, IFNAR1, RPL11,
ECM1, AGPAT1, MARCHF5, SOX6, CSDE1, RPL31, TFRC, KIF2A, RELT, CD52, CCNYL1, FBXO42

Low expression (23):
WFDC2, LNPEP, RAB3B, GFRA3, CNTFR, LENG8, CD8B, CD3G, ADAMTS10, CD8A, C7, RAB29, USP28, CD5, RCSD1, GRAMD1A, ATOH8, KLRK1, JADE2, CHD3, ARHGEF1, SBF1, TMEM204
